microRNA set: neural crest cell fate specification (GO:0014036)
Species: Gallus gallus
Database: miEAA, GO Annotations indirect mature

microRNAs (1):
- gga-miR-221-3p
